ATP6V0D2
Homo sapiens, Enrichr library BioPlex 2017

Set type: proteins that physically interact with the named protein or belong to its complex
Resource: http://bioplex.hms.harvard.edu/

Genes (11):
- ATP6V0A2 (ATPase H+ transporting V0 subunit a2)
- ATP6V0A1 (ATPase H+ transporting V0 subunit a1)
- FKBP15 (FKBP prolyl isomerase family member 15)
- TCIRG1 (T cell immune regulator 1, ATPase H+ transporting V0 subunit a3)
- VMA22 (vacuolar ATPase assembly factor VMA22)
- ATP6V0D1 (ATPase H+ transporting V0 subunit d1)
- VMA21 (vacuolar ATPase assembly factor VMA21)
- ATP6V0C (ATPase H+ transporting V0 subunit c)
- VMA12 (vacuolar ATPase assembly factor VMA12)
- KIAA2013 (KIAA2013)
- ATP6AP2 (ATPase H+ transporting accessory protein 2)
